HP_PITUITARY_CORTICOTROPIC_CELL_ADENOMA
Homo sapiens, MSigDB 2026.2.Hs, Human Phenotype Ontology

Pituitary corticotropic cell adenoma. A type of pituitary adenoma that produces adrenocorticotropic hormone (ACTH). [https://orcid.org/0000-0002-0538-4547, https://orcid.org/0000-0002-0736-9199]

Exact source: HP:0008291

Members (11):
ATRX MEN1 CDH23 TP53 BRAF GNAS CDKN1B USP48 USP8 CDKN2B NR3C1
